Organism: Macaca mulatta
Source: Gene Ontology annotations
Aspect: biological process
Evidence codes: IBA biological aspect of ancestor; IEA electronic annotation

Genes annotated directly (5):
- AKT1 (AKT serine/threonine kinase 1): involved in, IEA
- CIB1 (calcium and integrin binding 1): involved in, IEA
- NTRK1 (neurotrophic receptor tyrosine kinase 1): involved in, IEA; IBA
- NTRK3 (neurotrophic receptor tyrosine kinase 3): involved in, IBA
- STMN2 (stathmin 2): involved in, IEA

Further genes annotated to more specific terms (9):
- A0A1D5QE29
- BDNF (brain derived neurotrophic factor)
- KIDINS220 (kinase D interacting substrate 220)
- NTF3 (neurotrophin 3)
- NTF4 (neurotrophin 4)
- NTRK2 (neurotrophic receptor tyrosine kinase 2)
- SH3GL2 (SH3 domain containing GRB2 like 2, endophilin A1)
- TMEM108 (transmembrane protein 108)
- WASF1 (WASP family member 1)

GO term: cellular response to nerve growth factor stimulus
A process that results in a change in state or activity of a cell (in terms of movement, secretion, enzyme production, gene expression, etc.) as a result of a nerve growth factor stimulus.
Identifier: GO:1990090
Synonyms: cellular response to NGF
Parent terms: is a cellular response to growth factor stimulus; is a response to nerve growth factor
Child terms with annotated genes: nerve growth factor signaling pathway (6); cellular response to brain-derived neurotrophic factor stimulus (4)
